Gene list: PMC10374777__F2
Species: Homo sapiens
Database: Harmonizome dataset PFOCR Pathway Figure Associations 2024
Description: Molecular mechanism of ferulic acid and its derivatives in tumor progression (Pathway Figure Optical Character Recognition, )
Study: PMC10374777
Link: https://pfocr.wikipathways.org/figures/PMC10374777__F2.html
Set type: pathway
Association: protein-pathway associations extracted from figures in published literature
Measurement: association by literature curation

Genes (10):
- CDK6 (cyclin dependent kinase 6)
- STAT6 (signal transducer and activator of transcription 6)
- CDK2 (cyclin dependent kinase 2)
- BAX (BCL2 associated X, apoptosis regulator)
- MTOR (mechanistic target of rapamycin kinase)
- TP53 (tumor protein p53)
- CCND1 (cyclin D1)
- CDK4 (cyclin dependent kinase 4)
- JAK2 (Janus kinase 2)
- PCNA (proliferating cell nuclear antigen)
